# likelihood

Organism: Homo sapiens
Source: Harmonizome dataset GeneRIF Biological Term Annotations
Set type: biological term
Association: gene-biological term associations from literature-supported statements describing functions of genes
Measurement: association by literature curation

Genes (123):
ABL1 ACE ACKR1 ACTC1 ADAM33 ADCYAP1 ADRB2 AKR1C4 AKT1 ALAD ANGPTL2 APOC3 APOE AR ATP6AP2 ATP7B ATXN8OS AURKA BDNF BIRC5 BRAF BRCA1 BRCA2 CASR CCL5
CCR2 CCR5 CD14 CDH1 CDKN2A CETP CFH CGA CHRM2 CHRNA4 CHRNB2 COMT CRP CST3 CXCL8 CYP2A6 CYP2C8 CYP2D6 DDAH2 DNMT3B DRD2 EGFR EIF4G1 ENTPD1 ERBB4
ESR1 F5 FCGR3B GCK GDF9 GSTM1 GSTP1 GSTT1 HFE HLA-B HLA-C HLA-DPB1 HLA-DRB1 HLA-DRB4 HMGB1 IFNG IFNL3 IFNLR1 IGF1 IL10 IL1B IL1RN IL24 IL4R KLK3
KRAS KRT17 KRT6A LIPC LIPE LMO1 LTA MBL2 MBL3P MDM2 MMP2 MSX2 MTHFR MTOR MTRR MUC7 NPPA NPPB NPSR1 NRG1 OPRM1 PABPN1 PGF PTGS2 RARB
RBFOX1 SERPINB5 SHBG SLC39A6 SLC6A4 SP1 SPRED1 TGFB1 TLR4 TNF TNFRSF11B TNFRSF8 TNNI3 TNNT2 TP53 TPI1 TPMT TRMT2A TSHB UGT1A1 VDR VEGFA WWC1
